GO term: skeletal muscle tissue development
Species: Danio rerio
Database: Gene Ontology annotations
Description: The developmental sequence of events leading to the formation of adult skeletal muscle tissue. The main events are: the fusion of myoblasts to form myotubes that increase in size by further fusion to them of myoblasts, the formation of myofibrils within their cytoplasm and the establishment of functional neuromuscular junctions with motor neurons. At this stage they can be regarded as mature muscle fibers.
Identifier: GO:0007519
Parent terms: is a striated muscle tissue development; part of skeletal muscle organ development
Child terms with annotated genes: extraocular skeletal muscle development (2); branchiomeric skeletal muscle development (3); skeletal muscle cell differentiation (6); skeletal muscle fiber development (50)
Aspect: biological process
Evidence codes: IBA biological aspect of ancestor; IDA direct assay; IEP expression pattern; IGI genetic interaction; IMP mutant phenotype

Genes annotated directly (54):
- tln1 (talin 1): acts upstream of or within, IMP PMID:29707441
- rbm24b (RNA binding motif protein 24b): acts upstream of or within, IMP PMID:25170925
- popdc1 (popeye domain cAMP effector 1): acts upstream of or within, IMP PMID:26642364 | involved in, IMP PMID:26642364
- hmgcra (3-hydroxy-3-methylglutaryl-CoA reductase a): acts upstream of or within, IMP PMID:17992259
- col6a1 (collagen, type VI, alpha 1): acts upstream of or within, IMP PMID:20338942
- kif5bb (kinesin family member 5B, b): acts upstream of or within, IGI with kif5ba PMID:28715414; IGI with kif5bb PMID:28715414
- mstnb (myostatin b): acts upstream of or within, IDA PMID:19517013 | involved in, IBA
- ninj1 (ninjurin 1): acts upstream of or within, IMP PMID:31091274
- myf6 (myogenic factor 6): acts upstream of or within, IMP PMID:18297736
- fhl1a (four and a half LIM domains 1a): acts upstream of or within, IMP PMID:29735270
- myod1 (myogenic differentiation 1): acts upstream of or within, IGI with ZFIN:ZDB-GENO-090818-1, ZFIN:ZDB-MRPHLNO-070118-1 PMID:19141670; IGI with ZFIN:ZDB-MRPHLNO-070118-1, ZFIN:ZDB-MRPHLNO-070706-1 PMID:19141670; IGI with ZFIN:ZDB-MRPHLNO-070118-1, ZFIN:ZDB-MRPHLNO-090804-1 PMID:19141670; IGI with ZFIN:ZDB-MRPHLNO-070118-1, ZFIN:ZDB-MRPHLNO-090826-9 PMID:19141670; 1 more
- smad4a (SMAD family member 4a): acts upstream of or within, IMP PMID:27477184
- tardbpa (TAR DNA binding protein a): acts upstream of or within, IGI with ZFIN:ZDB-GENO-170628-11 PMID:23457265; IGI with ZFIN:ZDB-GENO-170628-12 PMID:23457265; IGI with ZFIN:ZDB-GENO-170628-13 PMID:23457265; IGI with ZFIN:ZDB-GENO-170628-14 PMID:23457265; 13 more
- fer1l6 (fer-1 like family member 6): acts upstream of or within, IMP PMID:30516436 | involved in, IMP PMID:30516436
- fut8a (fucosyltransferase 8a (alpha (1,6) fucosyltransferase)): acts upstream of or within, IMP PMID:36611938
- cdkn1a (cyclin dependent kinase inhibitor 1A): acts upstream of or within, IDA PMID:19517013
- cryabb (crystallin, alpha B, b): acts upstream of or within, IMP PMID:25866181
- ttn.1 (titin, tandem duplicate 1): acts upstream of or within, IGI with ZFIN:ZDB-GENO-160526-2, ZFIN:ZDB-MRPHLNO-071106-2 PMID:26473617
- smyd2a (SET and MYND domain containing 2a): acts upstream of or within, IMP PMID:22241783
- myot (myotilin): acts upstream of or within, IMP PMID:25866181
- lamc1 (laminin subunit gamma 1): acts upstream of or within, IMP PMID:23109907
- itga7 (integrin subunit alpha 7): acts upstream of or within, IGI with ZFIN:ZDB-MRPHLNO-051215-1, ZFIN:ZDB-MRPHLNO-080930-2 PMID:23109907; IMP PMID:23109907
- dmd (dystrophin): involved in, IBA
- synpo2lb (synaptopodin 2-like b): acts upstream of or within, IMP PMID:20215401
- pxna (paxillin a): acts upstream of or within, IGI with ZFIN:ZDB-GENO-101229-1, ZFIN:ZDB-MRPHLNO-051215-1 PMID:23109907
- ctcf (CCCTC-binding factor (zinc finger protein)): acts upstream of or within, IMP PMID:21288905
- myl1 (myosin, light chain 1, alkali; skeletal, fast): acts upstream of or within, IMP PMID:30215711
- ldb3a (LIM domain binding 3a): acts upstream of or within, IMP PMID:25866181
- unc45b (unc-45 myosin chaperone B): acts upstream of or within, IMP PMID:17189627; IMP PMID:23144999
- myoz1b (myozenin 1b): involved in, IBA
- golga2 (golgin A2): acts upstream of or within, IMP PMID:26742501
- kif5ba (kinesin family member 5B, a): acts upstream of or within, IGI with kif5ba PMID:28715414; IGI with kif5bb PMID:28715414
- nfixa (nuclear factor I/Xa): acts upstream of or within, IMP PMID:23482488; IGI with ZFIN:ZDB-MRPHLNO-081223-1, ZFIN:ZDB-MRPHLNO-130425-1 PMID:27880909; IMP PMID:27880909
- fxr1 (FMR1 autosomal homolog 1): acts upstream of or within, IMP PMID:19648401
- disp1 (dispatched RND transporter family member 1): acts upstream of or within, IMP PMID:15110707
- qkia (QKI, KH domain containing, RNA binding a): acts upstream of or within, IMP PMID:21447554
- gfpt1 (glutamine--fructose-6-phosphate transaminase 1): acts upstream of or within, IMP PMID:21310273
- plecb (plectin b): acts upstream of or within, IMP PMID:25866181
- col15a1a (collagen, type XV, alpha 1a): acts upstream of or within, IMP PMID:18281032
- mylpfb (myosin light chain, phosphorylatable, fast skeletal muscle b): involved in, IBA
- mylpfa (myosin light chain, phosphorylatable, fast skeletal muscle a): acts upstream of or within, IMP PMID:32707087 | involved in, IBA
- rbm24a (RNA binding motif protein 24a): acts upstream of or within, IMP PMID:25170925
- itga6a (integrin subunit alpha 6a): acts upstream of or within, IGI with ZFIN:ZDB-MRPHLNO-051215-1, ZFIN:ZDB-MRPHLNO-121219-4 PMID:23109907; IMP PMID:23109907
- msc (musculin (activated B-cell factor-1)): acts upstream of or within, IGI with ZFIN:ZDB-MRPHLNO-111214-1 PMID:21347725; IMP PMID:21347725 | involved in, IBA
- tcf21 (transcription factor 21): acts upstream of or within, IGI with ZFIN:ZDB-MRPHLNO-111214-4 PMID:21347725; IMP PMID:21347725
- gmppb (GDP-mannose pyrophosphorylase B): acts upstream of or within, IMP PMID:35006422
- synpo2la (synaptopodin 2-like a): acts upstream of or within, IMP PMID:20215401
- dnajb6b (DnaJ heat shock protein family (Hsp40) member B6b): acts upstream of or within, IMP PMID:25866181
- ngly1 (N-glycanase 1): acts upstream of or within, IMP PMID:35769264
- mtm1 (myotubularin 1): acts upstream of or within, IMP PMID:27548528
- bag3 (BAG cochaperone 3): acts upstream of or within, IMP PMID:25866181
- desma (desmin a): acts upstream of or within, IMP PMID:25866181
- stac3 (SH3 and cysteine rich domain 3): acts upstream of or within, IMP PMID:23076145
- ppargc1a (peroxisome proliferator-activated receptor gamma, coactivator 1 alpha): acts upstream of or within, IMP PMID:17992259

Shown not to apply (1):
- smyd5 (SMYD family member 5): acts upstream of or within, IMP PMID:27377701

Further genes annotated to more specific terms (48):
- gdf6a (growth differentiation factor 6a)
- si:ch211-117c19.1 (si:ch211-117c19.1)
- tars2 (threonyl-tRNA synthetase 2, mitochondrial)
- smo (smoothened, frizzled class receptor)
- ryr1a (ryanodine receptor 1a (skeletal))
- rbfox2 (RNA binding fox-1 homolog 2)
- rbfox1l (RNA binding fox-1 homolog 1, like)
- myorg (myogenesis regulating glycosidase)
- lmod3 (leiomodin 3 (fetal))
- b4galt7 (beta-1,4-galactosyltransferase 7)
- six1b (SIX homeobox 1b)
- nphs1 (NPHS1 adhesion molecule, nephrin)
- inpp5kb (inositol polyphosphate-5-phosphatase Kb)
- myo9ab (myosin IXAb)
- myo18aa (myosin XVIIIAa)
- shha (sonic hedgehog signaling molecule a)
- ambra1b (autophagy and beclin 1 regulator 1b)
- sil1 (SIL1 nucleotide exchange factor)
- zgc:112052 (zgc:112052)
- inpp5ka (inositol polyphosphate-5-phosphatase Ka)
- pbx2 (pre-B-cell leukemia homeobox 2)
- six9 (SIX homeobox 9)
- tcap (titin-cap (telethonin))
- chrna1 (cholinergic receptor nicotinic alpha 1 subunit)
- smpx (small muscle protein X-linked)
- pygmb (phosphorylase, glycogen, muscle b)
- spry4 (sprouty homolog 4 (Drosophila))
- ryr3 (ryanodine receptor 3)
- adss1 (adenylosuccinate synthase 1)
- dok7b (docking protein 7b)
- scube3 (signal peptide, CUB domain, EGF-like 3)
- ripor2 (RHO family interacting cell polarization regulator 2)
- klhl41a (kelch like family member 41a)
- ambra1a (autophagy and beclin 1 regulator 1a)
- six1a (SIX homeobox 1a)
- klhl40a (kelch like family member 40a)
- smyd1a (SET and MYND domain containing 1a)
- klhl40b (kelch like family member 40b)
- pax3b (paired box 3b)
- spast (spastin)
- mybpc1 (myosin binding protein C1)
- artnb (artemin b)
- actn2b (actinin, alpha 2b)
- mtmr12 (myotubularin related protein 12)
- selenon (selenoprotein N)
- tango2 (transport and golgi organization 2 homolog (Drosophila))
- klhl41b (kelch like family member 41b)
- ccdc78 (coiled-coil domain containing 78)
